Organism: Arabidopsis thaliana
Source: Gene Ontology annotations
Aspect: molecular function
Evidence codes: IDA direct assay; IEA electronic annotation

Genes annotated directly (3):
- AT3G60180 (P-loop containing nucleoside triphosphate hydrolases superfamily protein): enables, IEA
- AT4G25280 (P-loop containing nucleoside triphosphate hydrolases superfamily protein): enables, IEA
- PYR6 (P-loop containing nucleoside triphosphate hydrolases superfamily protein): enables, IDA PMID:9576794; IEA

GO term: dCMP kinase activity
Catalysis of the reaction: ATP + dCMP = ADP + dCDP.
Identifier: GO:0036431
Synonyms: ATP:dCMP phosphotransferase activity
Parent terms: is a deoxynucleoside phosphate kinase activity, ATP as phosphate donor
